mucopolysaccharidosis type VII
Homo sapiens, Alliance of Genome Resources disease annotations

A mucopolysaccharidosis characterized by a deficiency of the lysosomal enzyme beta-glucuronidase resulting in the inability to degrade glucuronic acid-containing glycosaminoglycans.

Identifier: DOID:12803
Synonyms: beta-glucuronidase deficiency; deficiency of beta-glucuronidase; GUSB Deficiency; GUSB-RELATED DISORDER; MPS7; MPS VII
Parent terms: is a mucopolysaccharidosis
Evidence codes: IAGP association of genotype and phenotype; IEA electronic annotation

Associated genes (1):
- GUSB (glucuronidase beta): implicated via orthology, IEA based on Gusb (Mmu), βGlu (Dme) | implicated, IAGP
